HFI-142
Homo sapiens, Probes & Drugs

Targets (5):
- LNPEP (leucyl and cystinyl aminopeptidase): cellular pActivity 5.75
- LMNA (lamin A/C): biochemical pActivity 4.9
- TSHR (thyroid stimulating hormone receptor): biochemical pActivity 5.0
- ALOX15 (arachidonate 15-lipoxygenase): biochemical pActivity 4.6
- TGR: biochemical pActivity 4.35
